Organism: Rattus norvegicus
Source: Gene Ontology annotations
Aspect: biological process
Evidence codes: IBA biological aspect of ancestor; IDA direct assay; IEA electronic annotation; ISO sequence orthology; ISS sequence or structural similarity

Genes annotated directly (11):
- Da2-19 (uncharacterized LOC302729): involved in, ISS
- Fyttd1 (forty-two-three domain containing 1): involved in, IEA; ISS; IBA; ISO
- Hnrnpa2b1 (heterogeneous nuclear ribonucleoprotein A2/B1): involved in, IDA PMID:10567417; IDA PMID:9578590; ISO
- Ncbp1 (nuclear cap binding protein subunit 1): involved in, IEA; ISS; IBA; ISO
- Nup107 (nucleoporin 107): involved in, IBA; ISO; ISS PMID:11684705
- Nup155 (nucleoporin 155): acts upstream of or within, ISO
- Nup214 (nucleoporin 214): acts upstream of or within, ISO | involved in, IEA; ISO
- Nxf1 (nuclear RNA export factor 1): involved in, IEA; ISS; ISO
- Sarnp (SAP domain containing ribonucleoprotein): involved in, ISS; IEA; ISO
- Thoc5 (THO complex subunit 5): involved in, ISS; IBA; ISO
- Thoc7 (THO complex subunit 7): involved in, IBA; IEA; ISO

Genes annotated directly: involved in, ISO (6):
- Chtop (chromatin target of PRMT1)
- Nxt1 (nuclear transport factor 2-like export factor 1)
- Magoh (mago homolog, exon junction complex subunit)
- Thoc1 (THO complex subunit 1)
- Nup160 (nucleoporin 160)
- Rbm15b (RNA binding motif protein 15B)

Genes annotated directly: involved in, IBA (5):
Chtopl1, Mcm3ap, Nup85, Nup88, Tpr

Genes annotated directly: involved in, IEA (7):
Eny2, Thoc2l, Gle1, Nxf2, Sem1, Nxf5, Gle1l1

Genes annotated directly: involved in, IEA; ISO (10):
- Eif4a3 (eukaryotic translation initiation factor 4A3)
- Ncbp3 (nuclear cap binding subunit 3)
- Nup133 (nucleoporin 133)
- Nxf3 (nuclear RNA export factor 3)
- Nxf7 (nuclear RNA export factor 7)
- Rbm8a (RNA binding motif protein 8A)
- Srsf3 (serine and arginine rich splicing factor 3)
- Thoc2 (THO complex subunit 2)
- Thoc3 (THO complex subunit 3)
- Xpo1 (exportin 1)

Genes annotated directly: involved in, IBA; ISO (5):
Ddx39b, Alyref, Ncbp2, Ddx39a, Thoc6

Genes annotated directly: involved in, ISS; ISO (4):
- Ddx25 (DEAD-box helicase 25)
- Eif4e (eukaryotic translation initiation factor 4E)
- Fmr1 (fragile X messenger ribonucleoprotein 1)
- Ythdc1 (YTH N6-methyladenosine RNA binding protein C1)

Further genes annotated to more specific terms (11):
Pcid2, Nxt2, Nup93, Ran, Zc3h11a, Pabpn1, Iws1, Poldip3, LOC134485936, Rasl2-9, Zc3h11d

GO term: mRNA export from nucleus
The directed movement of mRNA from the nucleus to the cytoplasm.
Identifier: GO:0006406
Synonyms: mRNA export from cell nucleus; mRNA export out of nucleus; mRNA transport from nucleus to cytoplasm; mRNA-nucleus export
Parent terms: is a RNA export from nucleus; is a mRNA transport; part of gene expression
Child terms with annotated genes: poly(A)+ mRNA export from nucleus (23); mRNA export from nucleus in response to heat stress (2)
